Set: L-Arginine
Species: Homo sapiens
Database: Harmonizome dataset HMDB Metabolites of Enzymes
Description: An L-alpha-amino acid that is the L-isomer of arginine. (Chemical Entities of Biological Interest Ontology, CHEBI_16467)
Link: http://www.hmdb.ca/metabolites/HMDB00517
Set type: metabolite
Association: protein-metabolite associations by manual literature curation
Measurement: association by literature curation

Genes (23):
SLC3A2 RARS1 ART4 NOS1 SLC7A6 ASL ASS1 GATM SLC7A7 ART3 SLC7A1 SIRT6 ART1 ARG2 CARNS1 RARS2 ADPRH ART5 PADI3 ARG1 PADI4 NOS3 NOS2
